Organism: Danio rerio
Source: FishEnrichr library GO Biological Process GeneRIF
Set type: genes linked to the term through PubMed papers that mention both

Genes (9):
- fgf4 (fibroblast growth factor 4)
- dner (delta/notch like EGF repeat containing)
- ryk (receptor like tyrosine kinase)
- kremen1 (kringle containing transmembrane protein 1)
- her4.2 (hairy-related 4, tandem duplicate 2)
- igf1rb (insulin like growth factor 1b receptor)
- igf1ra (insulin like growth factor 1a receptor)
- dctn2 (dynactin subunit 2)
- mif (macrophage migration inhibitory factor)

Gene set: inner ear receptor cell differentiation (GO:0060113)
